# cellular response to nutrient levels

Organism: Danio rerio
Source: Gene Ontology annotations
Aspect: biological process
Evidence codes: ISS sequence or structural similarity

Any process that results in a change in state or activity of a cell (in terms of movement, secretion, enzyme production, gene expression, etc.) as a result of a stimulus reflecting the presence, absence, or concentration of nutrients.

Genes annotated directly (3):
- wdr24 (WD repeat domain 24): involved in, ISS
- seh1l (SEH1-like (S. cerevisiae)): involved in, ISS
- mios (missing oocyte, meiosis regulator, homolog (Drosophila)): involved in, ISS

Further genes annotated to more specific terms (42):
- asns (asparagine synthetase)
- atf4a (activating transcription factor 4a)
- atg14 (autophagy related 14)
- atg5 (ATG5 autophagy related 5 homolog (S. cerevisiae))
- becn1 (beclin 1, autophagy related)
- cart1 (cocaine- and amphetamine-regulated transcript 1)
- cart3 (cocaine- and amphetamine-regulated transcript 3)
- cpeb4a (cytoplasmic polyadenylation element binding protein 4a)
- cxcl8a (C-X-C motif chemokine ligand 8a)
- cyp26a1 (cytochrome P450 family 26 subfamily A member 1)
- cyp2r1 (cytochrome P450 family 2 subfamily R member 1)
- depdc5 (DEP domain containing 5, GATOR1 subcomplex subunit)
- gabarapa (GABA type A receptor-associated protein a)
- impact (impact RWD domain protein)
- itfg2 (integrin alpha FG-GAP repeat containing 2)
- jmy (junction mediating and regulatory protein, p53 cofactor)
- kics2 (KICSTOR subunit 2)
- nprl3 (NPR3-like, GATOR1 complex subunit)
- nuak2 (NUAK family, SNF1-like kinase, 2)
- nupr1b (nuclear protein 1b)
- pak1 (p21 protein (Cdc42/Rac)-activated kinase 1)
- pak4 (p21 protein (Cdc42/Rac)-activated kinase 4)
- pak6b (p21 protein (Cdc42/Rac)-activated kinase 6b)
- postnb (periostin, osteoblast specific factor b)
- prkaa1 (protein kinase, AMP-activated, alpha 1 catalytic subunit)
- prkaa2 (protein kinase, AMP-activated, alpha 2 catalytic subunit)
- prkag2a (protein kinase, AMP-activated, gamma 2 non-catalytic subunit a)
- prkag2b (protein kinase, AMP-activated, gamma 2 non-catalytic subunit b)
- prkag3b (protein kinase, AMP-activated, gamma 3b non-catalytic subunit)
- rnf152 (ring finger protein 152)
- rptor (regulatory associated protein of MTOR, complex 1)
- rragcb (Ras-related GTP binding Cb)
- rragd (ras-related GTP binding D)
- samtor (S-adenosylmethionine sensor upstream of mTORC1)
- sesn3 (sestrin 3)
- sesn4 (sestrin 4)
- si:ch211-250g4.3 (si:ch211-250g4.3)
- tbc1d7 (TBC1 domain family, member 7)
- vps41 (VPS41 subunit of HOPS complex)
- wdr45 (WD repeat domain 45)
- wdr45b (WD repeat domain 45B)
- wdr59 (WD repeat domain 59)

Identifier: GO:0031669
Parent terms: is a response to nutrient levels; is a cellular response to stimulus
Child terms with annotated genes: cellular response to starvation (41); cellular response to nutrient (4); cellular response to nitrogen levels (3)
